ADRA2B
Homo sapiens, Harmonizome dataset Pathway Commons Protein-Protein Interactions

adrenoceptor alpha 2B. This intronless gene encodes a seven-pass transmembrane protein. This protein is a member of a subfamily of G protein-coupled receptors that regulate neurotransmitter release from sympathetic nerves and from adrenergic neurons in the central nervous system. [provided by RefSeq, Apr 2014] (NCBI Entrez Gene Database, 151)

Link: http://www.ncbi.nlm.nih.gov/gene/151
Set type: interacting protein
Association: protein-protein associations from low-throughput or high-throughput protein-protein interaction data
Measurement: association by data aggregation

Genes (24):
GRK1, GRK6, GNAI2, SNAP29, UCHL1, VTI1B, RAB26, VAMP2, SNAP23, YWHAZ, EIF2B1, STX6, STX12, STX7, VAMP1, GRK5, STX10, SNAP25, GRK4, GRK3, GRK7, GRK2, VAMP3, PPP1R9B
